# EGI-1

Organism: Homo sapiens
Source: Enrichr library DepMap CRISPR GeneDependency CellLines 2023
Set type: genes whose CRISPR knockout reduces the fitness of a cancer cell line
Resource: https://depmap.org/

Genes (330):
ABRAXAS1, ADAT2, ADAT3, ADSS2, AGAP9, ALG10B, ALX3, ARHGAP29, ARHGEF7, ARPC2, ASS1, ATF7, ATP5MG, AVP, BAP1, BCAP31, BCAR3, BET1, BMPR1A, BNIP2, BRAT1, BTAF1, C17orf58, C18ORF21, C9orf78,
CA5A, CACNB3, CAND1, CCDC12, CCDC137, CCNC, CD151, CD2BP2, CDC25B, CDK6, CEPT1, CERS2, CHCHD3, CIT, CNOT2, CNOT7, CNOT9, CPNE7, CSDE1, CTC1, CTNNA1, CTRB2, CXCL2, CYB5B, CYFIP1,
DDX1, DHX35, DICER1, DLG5, DNAJB6, DNLZ, DOCK5, DOCK6, DOLK, DPH1, DPPA3, DPY30, DRAP1, E2F3, EAF1, EDC4, EEF1A1, EFR3A, EHMT2, EIF1AY, EIF5B, EMC4, ENO1, EPOP, EPS8L2,
ERCC1, EXOC8, FAF2, FAM25A, FANCI, FASN, FBLIM1, FBXO11, FCGR1A, FGFR1OP2, FIS1, FITM2, FLII, FOSL1, GATAD2A, GCN1, GFM1, GGA3, GGT1, GLRX3, GMNN, GNA13, GOLGA8R, GPATCH1, GPI,
GPIHBP1, GRAP, GRK2, GSDMA, H2BC3, HIKESHI, HNF1B, HNRNPA1L2, HSBP1, HSD17B10, HUS1, IFITM2, IGLON5, ILK, IMPDH2, INTS14, INTS15, INTS4, ISYNA1, ITGA3, ITGB1, KATNB1, KDM8, KIF14, KLF16,
KLF5, KNTC1, KRAS, KRT31, KRT33A, KRT8, KRT86, KRTAP10-1, KRTAP10-9, KRTAP21-1, KRTAP5-1, KRTAP5-3, LAGE3, LAMTOR4, LCE1B, LCE1F, LCE2C, LIMS1, LIN54, LRRC37A2, LRRC37B, LSM12, MAEA, MAFF, MARCHF5,
MARK2, MBTPS2, MDM2, MED19, MED23, MED24, MED7, MPHOSPH6, MPRIP, MRE11, MRPL12, MRPL28, MRPL50, MRPS18B, MRPS35, MSL1, MT1G, MT2A, MTHFD1, MYBL2, MYL6, NAA35, NACA2, NCKAP1, NCOA4,
NDE1, NDUFB1, NPEPPS, NPM1, NR2C2AP, NSMCE1, NSMCE2, NSUN5, NUP58, NXT1, OLFML3, OR7G2, OST4, PAK2, PARD6B, PARL, PARN, PCNX3, PDK2, PDZK1, PEX1, PEX6, PHF12, PI4KB, PIK3CA,
PKN2, PLEKHM1, PNISR, PNKP, POLR1G, POT1, POTEM, PPARG, PPHLN1, PPP1R1A, PPP6C, PRCC, PRDM10, PRR22, PSMG1, PTK2, PTTG1, PXN, PYM1, RAB10, RAB6A, RAD51B, RAF1, RARS2, RBM18,
RFWD3, RGP1, RHOA, RHPN1, RICTOR, RNF123, RNF168, RPL13A, RPL15, RPL21, RPL23A, RPL35A, RPL36A, RPL41, RPL6, RPL7L1, RPP25L, RPS10, RPS2, RPSA, RRAGA, RRAGC, RRN3, RSRC2, RSU1,
RTRAF, SAMD4B, SCYL1, SFTA2, SINHCAF, SLC25A10, SLC25A38, SLC25A5, SLC39A10, SLC4A7, SMG1, SNRNP48, SNRPD3, SOX9, SP1, SPRR1A, SPRR1B, SPTSSA, SREBF1, SSBP1, SSBP3, STAMBP, STN1, STRIP1, STT3A,
SUMO2, TACC3, TAF13, TAF1D, TBC1D10C, TBL1XR1, TEAD1, TEN1, THOC6, TIPARP, TLN1, TOR2A, TPRKB, TRAF2, TRIP13, TRMT6, TRNAU1AP, TSEN34, TSPYL5, TTC7A, UBA5, UBIAD1, UFC1, UFL1, UFM1,
UMPS, USE1, USP1, USP17L10, UTP14A, VCL, VEZT, VOPP1, WASF2, WDR26, WDR36, WDR48, WDR70, WDR73, XRCC2, YAP1, YEATS2, YWHAZ, ZBTB39, ZBTB7A, ZC3H3, ZFC3H1, ZFP36L1, ZMYND8, ZNF217,
ZNF236, ZNF273, ZNF468, ZNF593, ZWILCH
